Organism: Homo sapiens
Source: miEAA, NPInter mature

microRNAs (3):
hsa-miR-502-5p, hsa-miR-1224-3p, hsa-miR-501-3p

microRNA set: NONHSAG054585
